Organism: Danio rerio
Source: Gene Ontology annotations
Aspect: biological process
Evidence codes: IBA biological aspect of ancestor; IEA electronic annotation; ISS sequence or structural similarity

Genes annotated directly (6):
- slc34a2b (solute carrier family 34 member 2b): involved in, IEA
- slc34a1a (solute carrier family 34 member 1a): involved in, IEA; IBA
- slc17a8 (solute carrier family 17 member 8): involved in, ISS
- slc17a6b (solute carrier family 17 member 6b): involved in, ISS
- slc34a1b (solute carrier family 34 member 1b): involved in, IEA; IBA
- slc17a6a (solute carrier family 17 member 6a): involved in, ISS

GO term: sodium-dependent phosphate transport
The directed movement of phosphate into, out of or within a cell, or between cells, by means of some agent such as a transporter or pore, by a mechanism dependent upon sodium ions.
Identifier: GO:0044341
Parent terms: is a phosphate ion transport
